rno-miR-212-5p
Rattus norvegicus, miRDB v6.0

Method: targets predicted by MirTarget, scored from 50 to 100; a score above 80 is most likely real

Predicted targets, score 80 to 90 (31):
- Ak1 (adenylate kinase 1)
- Cav2 (caveolin 2)
- Cbln1 (cerebellin 1 precursor)
- Cbln2 (cerebellin 2 precursor)
- Cenpf (centromere protein F)
- Chdh (choline dehydrogenase)
- Ckmt1 (creatine kinase, mitochondrial 1)
- Clic5 (CLIC family member 5)
- Cul3 (cullin 3)
- F13a1 (coagulation factor XIII A1 chain)
- Fat3 (FAT atypical cadherin 3)
- Foxm1 (forkhead box M1)
- Grm5 (glutamate metabotropic receptor 5)
- Kcnc2 (potassium voltage-gated channel subfamily C member 2)
- Kiaa0232 (KIAA0232 homolog)
- Ldlrad4 (low density lipoprotein receptor class A domain containing 4)
- Med19 (mediator complex subunit 19)
- Men1 (menin 1)
- Mtf1 (metal-regulatory transcription factor 1)
- Nfyc (nuclear transcription factor Y subunit gamma)
- Pafah1b2 (platelet-activating factor acetylhydrolase 1b, catalytic subunit 2)
- Ppp1r15b (protein phosphatase 1, regulatory subunit 15B)
- Rapgef3 (Rap guanine nucleotide exchange factor 3)
- Rassf2 (Ras association domain family member 2)
- Robo3 (roundabout guidance receptor 3)
- Rwdd2b (RWD domain containing 2B)
- Slc25a1 (solute carrier family 25 member 1)
- Slc6a8 (solute carrier family 6 member 8)
- Slc9a9 (solute carrier family 9 member A9)
- Tanc2 (tetratricopeptide repeat, ankyrin repeat and coiled-coil containing 2)
- Tmprss11d (transmembrane serine protease 11D)

Predicted targets, score 90 to 100 (11):
Ano1 Ccdc117 Cd226 Cdh11 Cnr1 Cobl Mex3c Mfsd2a Plxna2 Pnma3 Sertad4
